Gene list: Arthus Reaction
Species: Homo sapiens
Database: Harmonizome dataset DisGeNET Gene-Disease Associations
Link: https://www.disgenet.org/browser/0/1/0/C0003907
Set type: disease
Association: gene-disease associations curated from genetic association studies
Measurement: genetic association by data aggregation from genome-wide association and other genetic association studies

Genes (11):
- C5 (complement C5)
- AHR (aryl hydrocarbon receptor)
- BTK (Bruton tyrosine kinase)
- CFD (complement factor D)
- TNF (tumor necrosis factor)
- C1QTNF6 (C1q and TNF related 6)
- CD22 (CD22 molecule)
- CD72 (CD72 molecule)
- C5AR1 (complement C5a receptor 1)
- CXCL1 (C-X-C motif chemokine ligand 1)
- CR1 (complement C3b/C4b receptor 1 (Knops blood group))
